Set: culture condition
Species: Homo sapiens
Database: Harmonizome dataset TISSUES Experimental Tissue Protein Expression Evidence Scores
Set type: tissue
Association: protein-tissue associations by integrating evidence from experimental studies
Measurement: association by data aggregation

Genes (242):
MYH10, AKT2, SUPT6H, NHERF4, GPI, FLNA, EXOC5, NUMA1, SACS, KCNG3, TPR, NRIP1, GCC1, MYH9, NFE2L1, RNF17, GCN1, POLR2I, ATM, IQGAP1, EIF3A, HUWE1, VPS13C, P2RX7, KIF20B,
PRPF8, GPR161, PARP1, EPRS1, PTPRC, KTN1, UBR4, CLTC, ROBO1, AKAP13, RECK, CLTCL1, SMCHD1, MYOD1, MYF6, MYF5, BOD1L1, DOCK11, IFNB1, UTRN, CENPL, SPATA17, ACTN1, CAD, VCL,
KLHL17, SPEN, MYOG, DOCK6, IGF2R, DOCK10, LRPPRC, COPA, APOBR, EHD2, EHD3, TAF1B, KRT28, EFTUD2, KRT25, VARS1, DAB2IP, DPEP1, IARS1, CSE1L, YLPM1, NNT, NCOR1, HADHA, AADACL2,
SART1, CCT5, CCT7, CCT3, CCT8, RNF41, KRT24, LARS1, EHD1, USP7, PNPLA8, FRY, TRIP12, PBRM1, PHLDB2, RASAL2, CNOT1, SART3, ADAR, VCPIP1, HCFC2, HCFC1, SND1, ARID1A, SYNGAP1,
SF3B2, SF3B1, TPP2, USP47, RPN1, HSPA9, YARS1, NUP205, ZNF638, BAZ1B, ARAP2, MVP, FNBP1, HTT, DDB1, CROCC, DDX42, PDIA2, GOLGA4, SLFN13, SF3B3, ARHGAP4, CLGN, PIK3CD, AGL,
PLCXD2, MTHFD1, PPP1R15B, NUCLEOLIN, GOSR1, PDIA4, SRRM2, ACO2, AHCTF1, EEA1, HNRNPM, FASN, CKAP5, NIPBL, WDR1, GLG1, DDHD2, TLL2, DNAJC13, AP2A1, NUP93, PREX1, PSMD1, MYBBP1A, SYNE3,
SERPINB11, TP53BP1, NUP210, NUP214, NUP155, UPF1, AP2B1, HSPD1, FRYL, STIP1, KRT33B, SLK, XRCC6, XRCC5, KRT32, KRT31, PCNT, UBA6, UBA1, PHF3, SSB, MYCBP2, SPEF2, GOLGB1, DCTN1,
SUPT5H, FERMT3, VAV3, VAV1, CCP110, NES, TKT, PSMA8, EIF3CL, C22orf23, CAND1, RECQL, P4HB, PYGB, ZFYVE16, ERAP1, UGGT1, NPEPPS, UGGT2, EPS15, COPB1, COPB2, XPO7, NOP56, ARHGEF2,
CANX, TCFL5, WNT8B, SAMHD1, GNRHR, U2SURP, LMNB2, SYMPK, LMNB1, KRT18, ARHGAP45, HSP90B1, SLTM, ACLY, MYO1G, PRPF6, TRIM29, VCP, SEC16A, RNF213, AHNAK, EEF2, USP24, H2AC11, PSMD2,
DDI1, FMNL3, CNTROB, ANXA6, DSP, TLN1, MACF1, RAD50, SNRNP200, ZNF343, DHX9, C9, INPP5D, MYO18A, DIAPH1, TOP2B, CPS1
